# genital herpes

Organism: Danio rerio
Source: Alliance of Genome Resources disease annotations
Evidence codes: IEA electronic annotation

A herpes simplex that results in infection located in genital system, or located in rectum, has material basis in Human herpesvirus 1 (Simplexvirus humanalpha1) or 2 (Simplexvirus humanalpha2), which is transmitted by sexual contact. The infection has symptom sores, has symptom fever, and has symptom swollen glands.

Associated genes (1):
- stat4 (signal transducer and activator of transcription 4): implicated via orthology, IEA based on STAT4 (Hsa)

Identifier: DOID:8704
Synonyms: genital herpes simplex; herpes genitalia; herpes genitalis; Herpes Simplex Virus Genital Infection; venereal herpes; virus-genital herpes
Parent terms: is a herpes simplex; is a Viral Sexually Transmitted Diseases
